Organism: Homo sapiens
Source: MSigDB 2026.2.Hs, GO biological process

Members (12):
MIR138-1, KLF7, INHBE, WDTC1, PARP1, DDB1, CUL4B, POU4F2, RBX1, ACVR2B, CUL4A, SPI1

Gene list: GOBP_NEGATIVE_REGULATION_OF_ADIPOSE_TISSUE_DEVELOPMENT
negative regulation of adipose tissue development
Exact source: GO:1904178
